HP_PUSTULAR_RASH
Homo sapiens, MSigDB 2026.2.Hs, Human Phenotype Ontology

Pustular rash. A rash composed of pustular lesions. A pustule is defined as a vesicle or bulla containing purulent material. It varies in size and may occur at different levels within the epidermis: subcorneal, intraepidermal, or basement membrane zones. The pustules may or may not be sterile and are normally filled with neutrophils. [PMID:25805031]

Exact source: HP:0033605

Members (7):
STING1, IKBKG, IL17RA, SYK, IRF1, SPINK5, OTULIN
